p14
Homo sapiens, Harmonizome dataset GeneRIF Biological Term Annotations

Set type: biological term
Association: gene-biological term associations from literature-supported statements describing functions of genes
Measurement: association by literature curation

Genes (24):
APC, CADM1, CDH1, CDKN1A, CDKN1B, CDKN1C, CDKN2A, CDKN2B, CDKN2B-AS1, CEBPE, DCC, ESM1, ESR1, LAMTOR2, MDM2, MGMT, MLH1, NFE2L2, RASSF1, RB1, RBL2, TBX3, TP53, TPO
